Organism: Mus musculus
Source: Gene Ontology annotations
Aspect: biological process
Evidence codes: IEA electronic annotation; IMP mutant phenotype; ISO sequence orthology

Genes annotated directly (3):
- Pla2g5 (phospholipase A2, group V): involved in, IMP PMID:19342668
- Trim62 (tripartite motif-containing 62): involved in, IMP PMID:26488816; IEA; ISO
- Spi1 (Spi-1 proto-oncogene): involved in, IMP (occurs in neutrophil) PMID:30911105

GO term: positive regulation of antifungal innate immune response
Any process that activates or increases the frequency, rate or extent of an antifungal innate immune response.
Identifier: GO:1905036
Synonyms: up regulation of antifungal innate immune response; up-regulation of antifungal innate immune response; upregulation of antifungal innate immune response
Parent terms: is a positive regulation of innate immune response; is a regulation of antifungal innate immune response
Regulates: positively regulates antifungal innate immune response
